GO term: 2-amino-4-hydroxy-6-hydroxymethyldihydropteridine diphosphokinase activity
Species: Candidozyma auris
Database: Gene Ontology annotations
Description: Catalysis of the reaction: 2-amino-4-hydroxy-6-hydroxymethyl-7,8-dihydropteridine + ATP = (2-amino-4-hydroxy-7,8-dihydropteridin-6-yl)methyl diphosphate + AMP + 2 H+.
Identifier: GO:0003848
Synonyms: 2-amino-4-hydroxy-6-hydroxymethyldihydropteridine pyrophosphokinase activity
Parent terms: is a diphosphotransferase activity
Aspect: molecular function
Evidence codes: IEA electronic annotation

Genes annotated directly (1):
- CJI97_001274: enables, IEA
